# TNFSF18

Organism: Homo sapiens
Source: Harmonizome dataset Pathway Commons Protein-Protein Interactions
Set type: interacting protein
Association: protein-protein associations from low-throughput or high-throughput protein-protein interaction data
Measurement: association by data aggregation

tumor necrosis factor (ligand) superfamily, member 18. The protein encoded by this gene is a cytokine that belongs to the tumor necrosis factor (TNF) ligand family. This cytokine is a ligand for receptor TNFRSF18/AITR/GITR. It has been shown to modulate T lymphocyte survival in peripheral tissues. This cytokine is also found to be expressed in endothelial cells, and is thought to be important for interaction between T lymphocytes and endothelial cells. [provided by RefSeq, Jul 2008] (NCBI Entrez Gene Database, 8995)

Genes (1):
- TNFRSF18 (TNF receptor superfamily member 18)

Link: http://www.ncbi.nlm.nih.gov/gene/8995
